# regulation of astrocyte differentiation

Organism: Rattus norvegicus
Source: Gene Ontology annotations
Aspect: biological process
Evidence codes: IEA electronic annotation; ISO sequence orthology; ISS sequence or structural similarity

Any process that modulates the frequency, rate or extent of astrocyte differentiation.

Genes annotated directly (3):
- Cntn2 (contactin 2): acts upstream of or within, ISO
- Epha4 (Eph receptor A4): involved in, ISS; IEA; ISO
- Qki (QKI, KH domain containing RNA binding): involved in, ISS; ISO

Further genes annotated to more specific terms (36):
Actr3, Atf5, Bin1, Bmp2, Clcf1, Clec16a, Csf1r, Dab1, Dll3, F2, Fgfr3, Gpr37l1, Hes1, Hes5, Hmga2, Id2, Id4, Il1b, Il6st, Kdm4a, Ldlr, Lif, Mag, Mbd1, Mecp2,
Mycn, Nf1, Nog, Notch1, Nr1d1, Nr2e1, Ntrk3, Prpf19, Serpine2, Trem2, Ttbk1

Identifier: GO:0048710
Parent terms: is a regulation of glial cell differentiation
Regulates: regulates astrocyte differentiation
Child terms with annotated genes: positive regulation of astrocyte differentiation (16); negative regulation of astrocyte differentiation (20); regulation of astrocyte activation (6)
